Organism: Homo sapiens
Source: Probes & Drugs

Targets (7):
- CA2 (carbonic anhydrase 2): biochemical pActivity 5.58
- CA9 (carbonic anhydrase 9): biochemical pActivity 5.21
- CA1 (carbonic anhydrase 1): biochemical pActivity 5.76
- CA14 (carbonic anhydrase 14): biochemical pActivity 5.61
- CA12 (carbonic anhydrase 12): biochemical pActivity 6.32
- MMP8 (matrix metallopeptidase 8): biochemical pActivity 6.5
- MMP2 (matrix metallopeptidase 2): biochemical pActivity 7.43

Compound: PD082578
